stomatocytosis
Mus musculus, Mouse Genome Informatics, Mammalian Phenotype annotations of single-gene genotypes

deformation of red blood cells to a cup-like shape, with swelling and with an elongated area of central pallor, instead of the normal biconcave shape

Identifier: MP:0010074
Synonyms: hydrocytosis; increased fish mouth cell number; increased mouth-shaped erythrocyte number
Parent terms: is a abnormal erythrocyte morphology

Genes whose perturbation gives this phenotype (5):
- Abcg5 (ATP binding cassette subfamily G member 5): Abcg5<trac>/Abcg5<trac> PMID:19846887
- Ank1 (ankyrin 1, erythroid): Ank1<nb>/Ank1<nb> PMID:1832936; Ank1<M1Btlr>/Ank1<M1Btlr> PMID:23934996
- Mfsd2b (MFSD2 lysolipid transporter B, sphingolipid): Mfsd2b<tm1a(KOMP)Wtsi>/Mfsd2b<tm1a(KOMP)Wtsi> PMID:29045386
- Prkab1 (protein kinase, AMP-activated, beta 1 non-catalytic subunit): Prkab1<tm1b(KOMP)Wtsi>/Prkab1<tm1b(KOMP)Wtsi> PMID:27666489
- Slc4a1 (solute carrier family 4 (anion exchanger), member 1): Slc4a1<tm1Dmb>/Slc4a1<tm1Dmb> PMID:17715300
